# H3K27me3 Brain Mid Frontal Lobe

Organism: Homo sapiens
Source: Enrichr library Epigenomics Roadmap HM ChIP-seq
Set type: genes marked by a histone modification in a cell type, from ChIP-seq
Resource: http://www.roadmapepigenomics.org/

Genes (691):
TWIST1, BOLL, RAET1E, KCNK9, GALNTL6, IL17A, TRNP1, CYGB, ZNF385B, CIDEA, DCHS1, ALK, APOE, BHMT2, HAS2, CLVS1, ERBB3, SFRP5, TMEM114, SGPP2, TTBK1, HTRA3, ANTXR1, EGF, TSLP,
CLEC3A, PCDH17, HHIP, ATP10A, PCDHB13, ATP13A5, KRTAP10-6, CNR2, DKKL1, IKZF3, PCSK9, GHRH, LITAF, KCNH8, MAMDC2, TRIM67, PADI3, SLC16A10, NIPAL4, AMIGO2, CRB3, RASSF10, CR1L, MYO5C, SHANK1,
LILRA6, MFSD2B, PDGFRA, SACK1C, SLIT2, CA12, KRTAP10-10, TNFRSF10D, AMPH, ASTN2, LILRB2, KCNB1, LRP2, NLRP10, DBX2, HMCN1, GRM6, GPR37, CD52, SLC13A2, SLC6A15, TNFRSF10C, PRDM7, STC1, CHRFAM7A,
CDH7, KDR, INSM2, TTC39A, KCNH7, WFDC9, GNG13, CLDN18, SBK2, TRHDE, SLC43A3, TMEFF2, ANPEP, RFPL4AL1, PCDHGC5, A4GALT, PON1, RAB11FIP1, OCLN, CST9, SLC8A2, LAYN, RGS22, SLC15A1, CPT1A,
CWH43, ARX, SNTB1, LCK, KRTAP1-5, BSND, RFPL2, PRRG4, TRPV4, SNX22, CAV2, PRSS2, PCDH20, ADAMTS16, PRSS8, MMP10, GLT1D1, FIGLA, ADAMTSL5, HORMAD2, TCHH, GFRA3, ESYT3, PROM2, CST9L,
SLC36A2, CNN2, PTGER4, NKX2-4, RAET1G, DEFB118, TNFRSF10B, PCDH7, UGT3A1, OLFM2, DGAT2, DOC2B, PLAC9, BEST2, GAL3ST4, SFRP4, OSMR, ACOT12, FAM3D, VIPR2, MDGA2, RPS6KA2, SULT2B1, NPHS2, MYO1H,
IL12RB2, OR6B1, GRB14, MIR34C, KRTAP9-7, LHFPL3, UGT8, GPR88, CLDN3, RAB11FIP4, NR2E3, RTBDN, ACAN, PRSS50, CHL1, GABRG3, GPR153, SCNN1B, MRGPRX2, RAET1L, PPIC, SEMA5B, SMO, PGF, NDN,
KCNV1, ATP2C2, RPRML, RPP25, GRIN2A, TACR3, TMEM132C, SYDE1, HTR2C, CD177, SCN3B, SERTM1, CNNM1, B3GAT2, TGM2, UCN, EPHA7, AQP5, NID2, KCNG3, WFDC12, TUBB3, VSIG2, ADAM30, TNC,
CD207, NEUROG2, PLLP, SCGB1C2, PLEKHA7, KCNA4, SERPINA10, PRR15, AP1M2, FBLL1, CAPN13, EVC2, COL1A2, CCL7, KCNB2, MTNR1B, CDH5, HS6ST3, RGL3, CPNE5, CCR1, SACK1B, GALR3, DEFB136, B3GNT4,
RNF207, CD209, NFE2, ECEL1, TMC8, LILRB5, UPK2, KRTAP10-1, IL17C, DPEP1, RFPL1, GJB6, PYCR1, PF4V1, FBXL7, LRRC4B, BMPER, MIR146B, MIR329-1, SLITRK3, FXYD2, PTGER2, TLL1, SLC6A7, CAMKV,
PLEKHO2, CD244, CELSR1, ATP1B2, UNC5D, CAMSAP3, HS3ST1, LYZL4, BNC2, LILRA1, KRTAP10-4, MALL, LRRC61, L3MBTL1, SPSB4, TTC9B, ITGA11, SCUBE3, NPPB, DMGDH, PRSS41, SDR42E1, PRSS1, LCE6A, PRSS36,
DDAH1, SLC4A11, SPINK2, PGLYRP3, CD300C, NTM, IL1RAPL2, SPRR2A, SLAMF8, SYCP1, SEMG1, FCGBP, SMTNL2, SALL2, S1PR1, SYPL2, RASL12, F13A1, SIM1, HR, HSF4, MIR34B, CXCR1, LILRA4, ILDR1,
MS4A1, CRABP1, ST6GALNAC2, CYB5R2, GABRA4, KRTAP10-9, CHST6, DOCK10, LYPD4, BCAS1, SPRR2E, KRTAP9-6, EPO, MMP12, GIPC3, GFAP, ITIH3, KIRREL2, LILRA3, KRT36, TTLL2, CD34, BPIFC, FAM167A, RAB3B,
TMC6, CDCA7L, ELAVL2, E2F8, FLI1, MYH7, ELMOD1, KRTAP10-2, SOX30, SPRR2B, NDNF, CCT8L1P, FXYD6P3, TMEM145, KCNJ9, KIF26B, ITPRIPL1, GLDN, KLHL31, CDC27, TFF3, NANOGP8, GIPC2, SYT17, CRX,
KRTAP4-11, KCNS2, GPX8, LECT2, MIR1197, ILDR2, PCDHB8, NANOG, FGF14, GRIN1, LRRN4, MIR539, CD72, CCDC3, CDX1, DMRTA2, ANK3, GJA3, CCDC102A, ITIH2, DDN, DUSP22, MME, ACTL9, SBSN,
NMNAT2, SNTG2, CCDC85A, TRPA1, PRSS3, KRTAP10-3, ZMAT4, KRTAP10-12, CRP, CHST8, MIR148A, PTPRH, CLEC14A, HAP1, FCRL6, RGS11, NPW, CCND1, DOCK8, SPRR3, TGFB1, SPRR4, COL6A2, YPEL4, BMP4,
TAS2R60, OCA2, SLC6A20, BPIFB1, CLDN11, RFPL3, NRP2, DUOX2, CR2, COL24A1, MIAT, LUZP2, SIDT1, MEGF10, NOTUM, GRIK5, LILRA2, CHST5, PRSS33, MEOX2, RFPL4A, HTR1B, CR1, GALR1, ESX1,
HES7, CST9LP1, BPIFB3, SPATC1, EPN3, DPP4, PABPC4L, BMP8A, IL22RA1, TGM3, FXYD6, MIR190B, CYP1B1, TNK1, INSC, TPBG, KRTAP10-5, CGNL1, SUSD1, DGKK, PLA2G3, CNTN4, KCNE3, MIR329-2, ADAM8,
KRTAP1-3, SCGB1C1, SGCZ, CXCR4, SMAD6, PTGIS, CST3, ADORA2B, DRD1, TNFRSF19, PDE1C, NKX6-2, OR8B8, GP9, PALM3, TMEM132D, BATF, KALRN, ZNF880, ACSS3, ICAM5, SLC4A10, COL25A1, ADRA2B, TCF24,
SLC30A10, ACP5, CDC50B, PCP4L1, CKM, CCNJL, MIR758, PRSS3P2, RBMS1, INPP4B, INSM1, NPM2, PAWR, OR56A5, CACNB4, DNAJB3P, NKX2-5, KISS1, TG, SPRR2F, EXPH5, NCAN, GPR149, PLCD1, N4BP3,
HCRTR1, ROBO2, ISLR2, BMP8B, TLR2, TEAD2, GJC1, MMD2, ANXA3, CD44, PIRT, KLHL14, TRPM3, CNFN, ROR2, SEMA3F, CLDN9, LMOD1, GLB1L3, WNT2, LAMC2, PSTPIP2, SLC27A2, CST5, KRTAP9-4,
SLC6A6, EGFL6, PIK3CD, ELMO1, ATOH1, TBX3, ACTL6B, SP8, LRFN5, KRTAP1-4, PALMD, B4GALNT2, WFDC10B, PIK3AP1, RUFY4, RXRG, IQGAP2, AHNAK, FEZF2, CALCA, DPF3, PRSS55, SLC38A3, DMRT1, TNS3,
CLIC4, ACTL7B, POU3F4, CCT8L2, PITPNM3, SYBU, FGF4, CAV1, LOXL2, KRTAP9-3, IL4R, UGT3A2, SRD5A2, MFAP2, NRG3, SVEP1, FGD5, WFDC10A, SLFN11, MIR135A2, AGBL1, KCTD8, HOXD8, SPRR2G, KDELR3,
KRTAP9-9, DUOXA2, LHFPL4, PCSK1, TIPE3, PNMT, PPARG, NOS1, CDCA7, ACSBG1, SLC7A14, KRTAP10-11, STRA6, ADAMTS20, MRGPRX4, MIR1179, FOXQ1, TNFSF9, SPDYE4, PCOLCE2, RGMA, DOC2A, MTUS1, ITPRIPL2, CMTM8,
CAMP, NEUROG3, NPNT, MAL2, P4HA3, GRK1, SEMG2, ST8SIA4, C2CD4B, PRKAG3, MCOLN2, CHRND, GREB1L, LRRK1, FBXL16, DCC, MRGPRX3, CHRNA7, KRTAP10-8, PRICKLE1, TTLL6, MOCOS, CACNA1G, SERPINB11, TSPAN11,
OPRK1, RANBP17, FBLIM1, SH3BP1, TBX20, HES6, POU3F2, KRTAP9-2, CYP4F22, AIFM3, MATN4, MCC, ANKRD55, CDKN2B, SLC27A6, SLC37A2, GRID2, PRDM9, ROR1, SYNPR, NANOGP1, SLFN13, GPR158, CAMK2N2, BAMBI,
P2RY1, TRIM72, NFATC2, PF4, GPR39, COCH, ESRRG, ADAM12, KLHL1, CCDC88C, PAX9, KRTAP9-8, NSUN7, NMUR1, MIR323A, SPRR2D, LRRC25, LILRB1, RBFOX1, BEND4, CHST4, SNED1, SYN2, KCNS1, PCDHB1,
WNT4, BTN1A1, KRTAP1-1, SH2D1B, SLC38A8, SPHKAP, STK33, VTCN1, TNFRSF10A, ADAM23, ITGAL, THBS2, DLGAP1, CDKN2A, CADPS, A1CF
